vascular endothelial growth factor receptor activity
Xenopus tropicalis, Gene Ontology annotations

Combining with a vascular endothelial growth factor (VEGF) receptor ligand and transmitting the signal across the plasma membrane to initiate a change in cell activity.

Identifier: GO:0005021
Synonyms: vascular endothelial growth factor E-activated receptor activity; vascular endothelial growth factor-activated receptor activity; VEGF receptor activity; VEGF-activated receptor activity; VEGFR activity
Parent terms: is a transmembrane receptor protein tyrosine kinase activity
Aspect: molecular function
Evidence codes: IBA biological aspect of ancestor; IEA electronic annotation

Genes annotated directly (6):
- flt1 (fms-related tyrosine kinase 1): enables, IEA
- kdrl (kinase insert domain receptor like): enables, IBA
- nrp2 (neuropilin 2): enables, IEA
- kdr (kinase insert domain receptor): enables, IEA; IBA
- nrp1 (neuropilin 1): enables, IEA; IBA
- flt4 (fms related tyrosine kinase 4): enables, IBA
